Organism: Homo sapiens
Source: miEAA, GO Annotations indirect mature

microRNAs (79):
- hsa-let-7b-5p
- hsa-miR-101-3p
- hsa-miR-105-5p
- hsa-miR-10a-5p
- hsa-miR-10b-5p
- hsa-miR-1227-3p
- hsa-miR-128-3p
- hsa-miR-138-1-3p
- hsa-miR-155-5p
- hsa-miR-181a-5p
- hsa-miR-181b-5p
- hsa-miR-181c-5p
- hsa-miR-181d-5p
- hsa-miR-1910-3p
- hsa-miR-196a-3p
- hsa-miR-2467-3p
- hsa-miR-26b-5p
- hsa-miR-27a-3p
- hsa-miR-27b-3p
- hsa-miR-3160-5p
- hsa-miR-3190-5p
- hsa-miR-3200-3p
- hsa-miR-329-3p
- hsa-miR-339-5p
- hsa-miR-340-3p
- hsa-miR-3612
- hsa-miR-3613-3p
- hsa-miR-362-3p
- hsa-miR-3622a-3p
- hsa-miR-3622b-3p
- hsa-miR-369-3p
- hsa-miR-374c-5p
- hsa-miR-375-3p
- hsa-miR-377-3p
- hsa-miR-377-5p
- hsa-miR-3926
- hsa-miR-4252
- hsa-miR-4257
- hsa-miR-4262
- hsa-miR-4280
- hsa-miR-4421
- hsa-miR-452-5p
- hsa-miR-4537
- hsa-miR-455-3p
- hsa-miR-4676-3p
- hsa-miR-4684-5p
- hsa-miR-4695-5p
- hsa-miR-4786-5p
- hsa-miR-4793-3p
- hsa-miR-5007-3p
- hsa-miR-508-5p
- hsa-miR-510-5p
- hsa-miR-548s
- hsa-miR-5694
- hsa-miR-5699-3p
- hsa-miR-582-5p
- hsa-miR-593-3p
- hsa-miR-6086
- hsa-miR-6499-3p
- hsa-miR-650
- hsa-miR-6504-3p
- hsa-miR-6511a-5p
- hsa-miR-6512-3p
- hsa-miR-6516-5p
- hsa-miR-655-3p
- hsa-miR-658
- hsa-miR-6720-5p
- hsa-miR-6732-3p
- hsa-miR-676-5p
- hsa-miR-6765-3p
- hsa-miR-6771-3p
- hsa-miR-6807-5p
- hsa-miR-6818-3p
- hsa-miR-6827-3p
- hsa-miR-6849-3p
- hsa-miR-6895-3p
- hsa-miR-766-3p
- hsa-miR-7703
- hsa-miR-892c-3p

microRNA set: hypoxia-inducible factor-1alpha signaling pathway (GO:0097411)
